PMC7577179-NIHMS1624874-supplement-1624874 SuppTable2.xls-220 Genes Down-Human Symbol
Homo sapiens, Enrichr library Rummagene signatures

Study: PMC7577179
Set type: gene sets mined from supplementary tables of open-access papers
Resource: https://rummagene.com/

Labelled down (207):
CP, SEC61G, ATP5IF1, RPL38, TBCA, GDPD3, ENSA, SLC43A2, NRARP, LIG3, ZNF691, IMPDH2, COX7A2L, SLC39A7, BICD2, DDX19A, CTSZ, NPC2, ARL6IP4, PPP1R18, TMCO1, FGD4, SLC39A13, ZBTB34, ZNF512,
CD9, ZNF839, NEK9, ATG10, CX3CR1, TMED9, RASSF5, PRMT8, NAGPA, PPP1R3B, ZFP90, TMED2, HMGN1, RUMY1, F11R, RRAGA, TLR8, IMPG1, TMEM60, RNF7, TRAF6, ITPRID2, RPL37, USP36, CREG1,
VPS26C, RGS10, RILPL1, FEM1C, EPC1, PRORP, ADRB1, GPR137B, SPOP, TET1, TPT1P8, USF2, BDP1, BASP1, TPT1, BOD1L2, MAPKAPK5, ZC3H8, FBXO22, BOD1, HIC2, TSC22D3, TSLIG1, CSF3R, DUSP26,
SLC16A9, EI24, ORAI3, RPL13A, DAPK2, SETD4, ZFC3H1, PILRB, TSPAN31, FAM167B, DRAM2, MRM3, ZCRB1, PTS, SNN, GOLGA7, SLC35F5, PLEKHA3, SERF2, RPL31, DNAJB1, CRTC3, RTP4, NDUFA2, SLC12A7,
STC1, PLA2G4A, ARGLU1, MDM2, CDKN3, ZNF394, FNTA, SKP2, SLC31A2, HLA-DOB, PSME2, GABPB2, REEP4, RGS1, ZNF558, ZNF557, TMEM127, DNLZ, PUS7L, LONRF1, AURKA, GPX7, GFUS, SLC40A1, FIGNL1,
DYNLL2, MICOS10, TPD52, IFRD2, SPTLC2, RUMY4, MTX3, NGLY1, PRPF19, PID1, IMMP1L, MOCS2, PTDSS1, TRAM1, MAML1, PKIG, ARRDC3, DUSP4, PON2, RAB3IP, FAM89A, FBXL14, PAK4, TTI1, LRP6,
LRRC8A, SLC61A1, PMVK, RUMY3, CCDC14, MESD, IER3IP1, CHCHD1, RAPGEF1, PPIG, RCBTB1, CD93, PNMA1, CYB561D1, PARP16, RRAS, DERL1, MBTPS2, PM20D2, MRPS24, RIOX1, CXCL16, GLTP, TMEM106C, RBM43,
GLI3, SLC39A8, NPL, ITSN2, ATOX1, TMEM86A, ZFP69, STAM2, CD53, MRPL11, PPP1R3E, ZNF706, MSR1, CYB5R4, PCID2, SAT1, KDM6B, SCFD1, RTTN, SEC61B, SUMO1, STX8, FKBP2, ST3GAL5, LAPTM4A,
RPS27A, SNAPC5, KIF15, CNOT6L, RUMY2, BRWD3, SPCS2
